negative regulation of cellular macromolecule biosynthetic process (GO:2000113)
Caenorhabditis elegans, WormEnrichr library GO Biological Process 2018

Set type: genes annotated to a Gene Ontology biological process

Genes (55):
- ccf-1 (CCR4-NOT transcription complex subunit 7)
- ceh-32 (Homeobox protein ceh-32)
- ceh-33 (Homeobox protein ceh-33)
- ceh-34 (Homeobox protein ceh-34)
- ceh-88 (Homeobox domain-containing protein)
- cgh-1 (ATP-dependent RNA helicase cgh-1)
- che-1 (C2H2-type domain-containing protein;Transcription factor che-1)
- csn-2 (COP9 signalosome complex subunit 2)
- dpff-1 (Zinc finger protein dpff-1)
- egl-13 (HMG box domain-containing protein;Transcription factor egl-13)
- fbf-1 (Fem-3 mRNA-binding factor 1)
- fbf-2 (Fem-3 mRNA-binding factor 2)
- flh-1 (FLYWCH transcription factor 1)
- flh-2 (FLYWCH transcription factor 2)
- flh-3 (FLYWCH transcription factor 3)
- fog-2 (F-box domain-containing protein)
- gld-1 (Female germline-specific tumor suppressor gld-1)
- ifet-1 (Translational repressor ifet-1)
- jmjc-1 (Bifunctional lysine-specific demethylase and histidyl-hydroxylase NO66)
- jmjd-2 (Lysine-specific demethylase 4)
- ldb-1 (LIM domain-binding protein 1;LIM interaction domain-containing protein)
- let-711 (CCR4-NOT transcription complex subunit let-711)
- lin-41 (Protein lin-41)
- lin-53 (putative histone-binding protein lin-53)
- lsy-12 (Histone acetyltransferase lsy-12)
- mals-1 (Mitochondrial Assembly of ribosomal Large Subunit)
- mex-3 (Growth-regulating factor;K Homology domain-containing protein)
- mrpl-13 (Ribosomal protein L13)
- mys-1 (Histone acetyltransferase Tip60 homolog)
- mys-2 (Histone acetyltransferase)
- mys-4 (Histone acetyltransferase)
- nfyc-1 (Nuclear transcription factor Y subunit nfyc-1)
- ntl-2.1 (NOT2/NOT3/NOT5 C-terminal domain-containing protein)
- ntl-2.2 (NOT2/NOT3/NOT5 C-terminal domain-containing protein)
- ntl-3 (NOT2/NOT3/NOT5 C-terminal domain-containing protein;Not3 domain-containing protein)
- ntl-9 (CCR4-NOT transcription complex subunit 9)
- oma-1 (CCCH-type zinc finger protein oma-1)
- oma-2 (CCCH-type zinc finger protein oma-2)
- phf-10 (PHD finger protein 10;PHD-type domain-containing protein)
- pop-1 (Protein pop-1)
- prmt-5 (Protein arginine N-methyltransferase 5)
- puf-6 (Pumilio domain-containing protein 6)
- puf-9 (PUM-HD domain-containing protein)
- rpl-13A (Large ribosomal subunit protein uL13)
- sop-2 (Polycomb protein sop-2;SAM domain-containing protein)
- sor-3 (Sop-2-related protein 3)
- sup-26 (RRM domain-containing protein)
- T26A8.4 (C3H1-type domain-containing protein)
- unc-37 (Transcription factor unc-37)
- unc-39 (Homeobox protein unc-39)
- Y56A3A.28 (C2H2-type domain-containing protein)
- ZC190.4 (SAM domain-containing protein)
- zfp-2 (Zinc finger protein zfp-2)
- zfp-3 (C3H1-type domain-containing protein)
- ztf-3 (C2H2-type domain-containing protein)
